protein tag activity
Homo sapiens, Gene Ontology annotations

A molecular function exhibited by a protein that is covalently attached (AKA tagged or conjugated) to another protein where it acts as a marker, recognized by the cellular apparatus to target the tagged protein for some cellular process such as modification, sequestration, transport or degradation.

Identifier: GO:0031386
Synonyms: protein tag; ubiquitin-like protein modifier
Parent terms: is a molecular tag activity
Aspect: molecular function
Evidence codes: IBA biological aspect of ancestor; IDA direct assay; IEA electronic annotation

Genes annotated directly (3):
- SUMO3 (small ubiquitin like modifier 3): enables, IDA (has input TDG) PMID:16626738; IBA
- ISG15 (ISG15 ubiquitin like modifier): enables, IDA (part of ISG15-protein conjugation) PMID:16407192; IDA PMID:16407192; IBA; IEA
- SUMO1 (small ubiquitin like modifier 1): enables, IDA (has input TFAP2C) PMID:12072434; IDA (has input TAF5) PMID:15637059; IDA (has input TDG) PMID:16626738; IDA (has input ATF7) PMID:17264123; 2 more

Genes annotated directly: enables, IBA (12):
ATG12, FAU, NEDD8, RPS27A, SUMO1P1, SUMO2, SUMO4, UBA52, UBB, UBC, UBL5, URM1
